Organism: Homo sapiens
Source: Harmonizome dataset GO Biological Process Annotations 2015
Set type: biological process

Genes (153):
RYR2, CACNB3, OPRM1, CACNG3, ACTN4, CAB39, CACNG4, STK39, PPARGC1A, MAPK8IP2, KCNAB1, GNB5, CABP1, KCNJ1, STIM1, NEDD4L, SHANK1, GSTM2, CAV1, RASGRF2, MMP9, RNF207, WNK3, CNIH3, AHCYL1,
KCNJ11, GSG1L, UTRN, NKX2-5, DRD3, CRHBP, PARK7, GALR2, TRDN, GSTO1, CACNB2, CAMK2D, CFTR, GAL, SRI, SHANK3, ACTN2, CACNG7, IKBKB, CACNA1D, JPH4, HOMER1, NHERF1, AHNAK, FHL1,
PRKCE, DLG4, CACNG8, PLCG2, CAV3, HAP1, AKAP9, S100A1, FKBP1A, CNIH2, PDE4B, ANO9, ASIC2, STIM2, NOS1, TCAF2, ATP1B3, TLR9, FGF12, NLGN3, FXYD7, CACNB1, NETO2, TESC, SCN1B,
GPD1L, CACNG5, CHP1, NEDD4, PLN, PKD2, NLGN2, PPIF, CRH, CACNB4, SCN4B, DRD2, PRKACA, PLA2G6, RANGRF, FXYD2, KCNE5, TWIST1, CACNG2, ANK2, CRHR1, ATP1B2, NLGN1, OXSR1, ATP1A2,
FXYD5, EPO, SCN2B, MEF2C, NPPA, TCAF1, CRACR2A, WWP2, STOM, ANK3, MYO5A, SLN, ADRA2A, SLC9A1, KCNE2, KCNIP2, RELN, HTT, GLRX, RIPK1, WNK2, SCN3B, PTPN3, MINK1, DMD,
CTSS, YWHAH, KCNE1, DAPK1, AKAP6, JSRP1, KCNRG, FXYD1, JPH3, ATP1B1, NOS1AP, CLIC2, JPH1, PDE4D, DRD4, RASGRF1, HRC, JPH2, FXYD4, CASQ2, FKBP1B, PTK2B, FXYD3, YWHAE, TRPC6,
INS, BCL2, ADRB1

Set: regulation of transmembrane transporter activity
Any process that modulates the frequency, rate or extent of transmembrane transporter activity. (Gene Ontology, GO_0022898)
Link: http://amigo.geneontology.org/amigo/term/GO:0022898
